Gene list: PMC5652602-DB161253SupplementaryData2.xlsx-ST12-Unnamed 1 KLF6
Species: Homo sapiens
Database: Enrichr library Rummagene transcription factors
Study: PMC5652602
Set type: gene sets mined from supplementary tables of open-access papers
Resource: https://rummagene.com/

Genes (18):
- ESR2 (estrogen receptor 2)
- EIF4E2 (eukaryotic translation initiation factor 4E family member 2)
- TRRAP (transformation/transcription domain associated protein)
- PRRC1 (proline rich coiled-coil 1)
- TUT1 (terminal uridylyl transferase 1, U6 snRNA-specific)
- CHAMP1 (chromosome alignment maintaining phosphoprotein 1)
- KLHDC2 (kelch domain containing 2)
- MED1 (mediator complex subunit 1)
- NCOA6 (nuclear receptor coactivator 6)
- GSK3B (glycogen synthase kinase 3 beta)
- TBC1D4 (TBC1 domain family member 4)
- HDAC7 (histone deacetylase 7)
- ESR1 (estrogen receptor 1)
- MARK3 (microtubule affinity regulating kinase 3)
- NCOA3 (nuclear receptor coactivator 3)
- NFKB1 (nuclear factor kappa B subunit 1)
- ELOC (elongin C)
- TSC1 (TSC complex subunit 1)
